Relations of Homo sapiens TMEM62 in MSigDB transcription factor motif sets, through Pathway Commons

TMEM62 has its expression controlled by AR; ATF3; BPTF; CBFA2T2; CBFA2T3; ELK1; GABPA; GABPB2; LEF1; MECOM; MEIS1; MYB; RUNX1; TCF3; TFAP4; ZEB1.